Disease: Knobloch Syndrome Type I
Species: Homo sapiens
Database: Rat Genome Database disease ontology annotations
Identifier: DOID:9002766
Synonyms: KNO1; Knobloch syndrome 1
Parent terms: is a Knobloch Syndrome
Evidence codes: IAGP association of genotype and phenotype

Genes annotated directly (1):
- COL18A1 (collagen type XVIII alpha 1 chain): IAGP from ClinVar; IAGP from OMIM; IAGP from ClinVar PMID:12415512; 4 more
